Set: lpl
Species: Homo sapiens
Database: Harmonizome dataset GeneRIF Biological Term Annotations
Description: lipoprotein lipase. LPL encodes lipoprotein lipase, which is expressed in heart, muscle, and adipose tissue. LPL functions as a homodimer, and has the dual functions of triglyceride hydrolase and ligand/bridging factor for receptor-mediated lipoprotein uptake. Severe mutations that cause LPL deficiency result in type I hyperlipoproteinemia, while less extreme mutations in LPL are linked to many disorders of lipoprotein metabolism. [provided by RefSeq, Jul 2008] (NCBI Entrez Gene Database, 4023)
Set type: biological term
Association: gene-biological term associations from literature-supported statements describing functions of genes
Measurement: association by literature curation

Genes (54):
ABCG1, ADAM29, ADIPOQ, ANGPTL3, ANGPTL4, APOA5, APOB, APOC1, APOC2, APOC3, APOC4, APOE, BCKDHA, C3, CD38, CETP, CREB1, CRP, CRTC2, DGAT1, ESR1, FABP4, FASN, GPIHBP1, GSTP1,
HSD11B1, IFNG, IGH, IL5RA, ITGA2, ITGB3, LAG3, LEP, LIPC, LIPG, LMF1, LPL, LRP1, LRPAP1, MIR27A, MIR27B, MIR410, MYD88, NFKB1, NOS3, NOTCH4, NR1H3, OASL, PPARG, PTPRC,
SORL1, TOMM40, VEGFA, ZAP70
